Capillary Intermediate 1 CL0002144
Homo sapiens, Enrichr library Azimuth Cell Types 2021

Set type: marker genes of a cell type
Resource: https://azimuth.hubmapconsortium.org/

Genes (10):
AQP1 CLDN5 CNN3 EDN1 EDNRB FCN3 HLA-E HPGD TMEM204 VWF
